Coracias caudatus: curated Gene Ontology annotations
Source: UniProt-GOA
Evidence codes: ISS sequence or structural similarity

mitochondrial inner membrane (cellular component, GO:0005743)
- MT-CYB (Cytochrome b): located in, ISS
